abnormal eMTOC assembly
Schizosaccharomyces pombe, PomBase single-locus phenotype annotations

A cellular process phenotype in which equatorial microtubule organizing center (eMTOC) assembly is abnormal. eMTOC assembly is the aggregation, arrangement and bonding together of a set of components to form an equatorial microtubule organizing center.

Identifier: FYPO:0005690
Synonyms: abnormal eMTOC assembly during vegetative growth; abnormal eMTOC formation; abnormal equatorial microtubule organizing center assembly; abnormal equatorial microtubule organizing center formation
Parent terms: is a abnormal microtubule cytoskeleton organization during vegetative growth
Child terms with annotated genes: abolished eMTOC assembly (2); early eMTOC assembly (1)

Genes whose perturbation gives this phenotype (1):
- gfh1 (gamma tubulin complex GCP4 subunit Gfh1): gfh1delta (deletion, microscopy) PMID:15004232

Further genes annotated to more specific terms (2):
mto2 rsp1
